# myoblastoma

Organism: Homo sapiens
Source: Harmonizome dataset DISEASES Text-mining Gene-Disease Association Evidence Scores
Set type: disease
Association: gene-disease associations from automated text-mining of biomedical literature
Measurement: association by text-mining

Genes (22):
- SOX8 (SRY-box transcription factor 8)
- ENO2 (enolase 2)
- NPRL3 (NPR3 like, GATOR1 complex subunit)
- SP100 (SP100 nuclear body protein)
- NID1 (nidogen 1)
- CEACAM6 (CEA cell adhesion molecule 6)
- PAX7 (paired box 7)
- TFE3 (transcription factor binding to IGHM enhancer 3)
- MSTN (myostatin)
- ASPSCR1 (ASPSCR1 tether for SLC2A4, UBX domain containing)
- MYB (MYB proto-oncogene, transcription factor)
- KITLG (KIT ligand)
- SOX9 (SRY-box transcription factor 9)
- PAX3 (paired box 3)
- MIB1 (MIB E3 ubiquitin protein ligase 1)
- MTOR (mechanistic target of rapamycin kinase)
- ACTB (actin beta)
- CTSD (cathepsin D)
- ACTG1 (actin gamma 1)
- CTSB (cathepsin B)
- ESR2 (estrogen receptor 2)
- PROS1 (protein S)
